Organism: Homo sapiens
Source: miEAA, miRTarBase mature

microRNAs (20):
hsa-miR-100-5p, hsa-miR-10a-5p, hsa-miR-124-3p, hsa-miR-15a-5p, hsa-miR-15b-5p, hsa-miR-16-5p, hsa-miR-195-5p, hsa-miR-335-5p, hsa-miR-3622b-5p, hsa-miR-3677-5p, hsa-miR-374b-3p, hsa-miR-424-5p, hsa-miR-4524a-5p, hsa-miR-4524b-5p, hsa-miR-497-5p, hsa-miR-503-5p, hsa-miR-633, hsa-miR-646, hsa-miR-6838-5p, hsa-miR-873-5p

microRNA set: KANK1
